Transcription factor: ZNF80 (zinc finger protein 80)
Species: Homo sapiens
Database: ChEA3 tissue library, muscle
Content: genes co-expressed with the factor in samples of this tissue

Co-expressed genes (300):
CDH9, KIAA2012, RP11-308D16.2, DDX4, RP11-10O17.1, OFCC1, LRTM3, CTD-2311M21.2, CFAP92, RP11-432M8.5, ASB3, CFAP54, ODF2L, FTO, TBC1D8B, CCDC148, REXO1L1P, TMEM212, ASTN2, TMEM45A, CYSLTR1, UNC80, SLC44A3-AS1, OLA1P3, SULT1B1,
PARP15, MORC4, ANKRD20A3P, TPTE, VN2R3P, MIPOL1, TPH2, GRAMD4P3, ANKRD36BP2, MAB21L3, CDKL5, FBXO24, HTN1, NLRP13, WDPCP, BLOC1S6, ZC3H11D, ORC4, FSIP2, USP17L11, NOS2P3, UTS2B, PIK3C2G, ABHD12B, KLRD1,
SFTPB, KPNA5, TCP10L3, AC005281.1, DCDC1, GNRHR2, HHLA1, RASEF, TPTE2P2, FRK, REDIC1, C4orf36, CFAP65, ROCK1P1, CECR7, ABCA13, MORC1, AL023806.1, IYD, CCDC122, TBC1D32, RP11-153M7.3, LDHAL6CP, RILPL2, CCDC125,
KYNU, OR11A1, CSMD3, PRDM7, DLGAP2, FAM228B, CNGB3, FAM241A, CYB5R4, DPY19L2P2, SKINT1L, FOXD4L5, TEX9, KSR2, CYP3A5, PCDHA4, GRIN2B, ZNF519, SLCO1A2, POTEC, ABCC13, CALB1, RP11-536C10.3, DNTTIP2, ZNF670-ZNF695,
ZSCAN30, AC008132.13, SFT2D2, SEMG2, NIBAN3, PIWIL1, GABRG3, AC008072.1, KIAA1328, SULT1C5P, MOBP, DNAH7, ATP9B, EYS, GRM5, C1orf141, WTIP, GLYATL1, ANKRD20A8P, XRCC2, FAM9B, CCDC73, TCTN1, UGT2A1, GXYLT1P4,
MTRFR, C13orf42, SLC19A4P, RGSL1, ZNF788P, INTU, RP11-341D18.2, CCDC169, CFAP69, HRG, FAM135B, GLIPR1L2, CHIAP2, UGT8, STK33, ANKRD18DP, RP1-274L7.4, PACRGL, ZNF471, SCN1A, SIGLEC10, XKR9, HYDIN, STPG2, OR2H1,
C8orf34, EFCAB6, RPAP2, MROH2B, PCSK5, GALR1, AC009299.4, GOLGA8CP, ADAMTSL3, IGFL4, SLC22A25, ARHGAP42P4, ACBD7, SCIN, LRRK1, SLC27A5, RP11-726G1.1, HERC2P8, PPIAL4G, ST18, GOLGA8F, RDH16, MYT1L, SRD5A1, ANXA13,
ATP10B, EFCAB3, POU2AF1, PLA2G4D, TCAF2, BAGE2, HERC2P5, FAM90A12, CDC27P3, OR4A14P, GABRG1, TOPAZ1, RP11-169L17.3, SLC6A14, CT476828.21, CT476828.5, KCNV1, RFX4, SCD5, NME7, RP11-407P18.1, CFAP47, LINC00680, CCDC30, WHAMMP3,
TCAM1P, SHISA9, SLC37A2, HTN3, LPA, ADGRF1, INO80C, AC105342.1, HLA-L, ARHGAP42P5, GOLGA6L22, RP11-74M13.4, ACSM2A, CDC27P1, C12orf60, EXD1, SCML4, SSTR2, RP11-241F15.3, ST8SIA3, ZNF72BP, SLFN12L, DSG4, CDH7, TRAPPC3L,
COL6A5, FAM90A24, RAB6C-AS1, USH2A, GYG2P1, RP11-455G16.1, GSTO2, CCDC144A, BOD1L2, TDRD15, DCC, GS1-54N10.1, BRS3, TESPA1, KMO, OR52A1, HLA-DQA1, OPHN1, FAM221A, SSX6P, C4BPB, METTL21A, RP11-153I24.5, RAD51AP2, MGAT4D,
TMCO5A, RP11-749H20.3, AC008565.1, SPEF2, ADAM29, SPC25, MTCO1P1, EPPIN, RP11-307A17.2, FCRL5, TOGARAM2, ATP5MGL, RP11-47I22.4, IQCF3, PTPRVP, WHAMMP2, SLC9A4, GRID2, MC2R, ZDHHC15, KIF6, RP11-526D8.7, NXNL2, ANKEF1, ADAM7,
SUCLG2P4, OR4F17, HELB, SLC15A5, ZKSCAN3, CYB5R5, RP11-460G11.2, OPRM1, CFHR5, OR7D2, B4GALNT2, NOPCHAP1, THUMPD1, AMER2, CLLU1, CYP46A1, ZNF355P, APOL4, LCLAT1, C18orf63, FAM111B, MGAT4C, USP33, RGS13, RP4-791C19.1
